Gene list: Placenta disorder
Species: Homo sapiens
Database: Enrichr library Rare Diseases AutoRIF Gene Lists
Set type: genes associated with a disease
Resource: https://amp.pharm.mssm.edu/geneshot/

Genes (100):
PIGF, CD34, IGF2, CD14, ABO, MKI67, HGF, POLE, CPM, CCL2, TGFB1, FGR, TG, AFP, HP, MIP, VWF, KIT, DLK1, CXCL10, TLR3, CYP11A1, BAX, REN, IL6,
MMP2, KDR, SACS, CCL4, RHO, CD4, GAL, NODAL, NOS3, MIA, MTOR, ITCH, GPI, STAT3, CDKN1C, HSD11B2, CD36, TNF, POMC, IGF1R, PAH, BDNF, ABCB1, FOXP3, CXCL8,
CASP3, STAR, CRP, BCL2, BAD, PTGS2, HMOX1, AGA, VEGFA, HLA-G, F2, CD163, C3, MTHFR, SP1, PGF, FLT1, TF, PTX3, ACE, CASP1, CD68, MMP8, ICAM1, MMP9,
HSD17B2, FAS, ANG, PAM, GCM1, CRH, CD44, IL1B, AGT, HIF1A, TLR4, MPO, CYP19A1, IL10, CXCL1, MSC, EGF, LOX, HMGB1, KY, IL17C, ABCA1, AIP, TLR2, NLRP3
